Organism: Schizosaccharomyces pombe
Source: PomBase single-locus phenotype annotations

Genes whose perturbation gives this phenotype (1):
- fnx1 (vacuolar amino acid transmembrane transporter Fnx1): fnx1delta (deletion, cell growth assay) PMID:9710608

Phenotype: normal growth on CCCP
A phenotype in which vegetative cell population growth is normal (i.e. indistinguishable from wild type) in a medium containing carbonyl cyanide m-chlorophenyl hydrazone (CCCP).
Identifier: FYPO:0001099
Synonyms: normal cell population growth in presence of CCCP; normal cell population growth on carbonyl cyanide m-chlorophenyl hydrazone; normal cell population growth on CCCP; normal vegetative cell population growth on CCCP
Parent terms: is a normal vegetative cell population growth
